Uroureter
Homo sapiens, Enrichr library DisGeNET

Set type: genes associated with a disease
Resource: https://www.disgenet.org

Genes (24):
- GLI3 (GLI family zinc finger 3)
- PLD1 (phospholipase D1)
- TP63 (tumor protein p63)
- BCOR (BCL6 corepressor)
- MKKS (MKKS centrosomal shuttling protein)
- NAA10 (N-alpha-acetyltransferase 10, NatA catalytic subunit)
- RNU4ATAC (RNA, U4atac small nuclear)
- MYH11 (myosin heavy chain 11)
- ACTG2 (actin gamma 2, smooth muscle)
- MYLK (myosin light chain kinase)
- RAB23 (RAB23, member RAS oncogene family)
- LMOD1 (leiomodin 1)
- WFS1 (wolframin ER transmembrane glycoprotein)
- ACTB (actin beta)
- TBX18 (T-box transcription factor 18)
- CHRM3 (cholinergic receptor muscarinic 3)
- FLNA (filamin A)
- SETBP1 (SET binding protein 1)
- HPSE2 (heparanase 2 (inactive))
- SOX17 (SRY-box transcription factor 17)
- ACTG1 (actin gamma 1)
- GPC3 (glypican 3)
- FOXF1 (forkhead box F1)
- GPC4 (glypican 4)
